Organism: Mus musculus
Source: DoRothEA, low-confidence levels D and E
Confidence scale: A (highest, curated) to E (lowest, predicted from motifs or co-expression)

Confidence E, negative mode of regulation (707):
1110004F10Rik, 1110065P20Rik, 5730409E04Rik, A4galt, Abca7, Abl2, Abtb3, Ackr1, Ackr3, Acsf3, Acsl1, Acvrl1, Ada, Adamts1, Adamts9, Add1, Adgrl4, Adh1, Adra1d, Adra2c, Aebp1, Agpat4, AK157302, Akap9, Akt2,
Aldh1a2, Aldh1b1, Allc, Ambra1, Anapc4, Angptl2, Ankle2, Ankrd28, Aoah, Apba2, Apip, Apol6, App, Aqp9, Arc, Arfgef3, Arhgap18, Arhgap23, Arhgap24, Arhgap31, Arhgef15, Arhgef18, Arid4b, Arl16, Arl4a,
Armcx1, Asb8, Atp6v0a1, Atp6v0a4, Atp9b, B9d2, BC005537, BC031181, Bcar1, Bcas3, Bcat1, Bcl3, Bin1, Bloc1s5, Bltp1, Brinp2, C1ql1, C1qtnf1, Ca14, Cacna1g, Calcoco1, Calhm2, Calm1, Camk2n1, Caps2,
Caskin2, Catip, Cavin1, Ccdc85b, Ccn5, Cct8, Cd248, Cd93, Cdc42ep1, Cdc42ep2, Cdh5, Cdhr1, Cdk8, Cdr2l, Cdsn, Cemip2, Cep350, Cep76, Cfap65, Cfd, Cga, Chd1, Chrd, Chrnb1, Chsy1,
Clasp1, Cldn2, Cldn5, Clk3, Clstn3, Cma1, Cmtm3, Cnga3, Cngb3, Cnrip1, Cntnap1, Col28a1, Col4a1, Col6a1, Col6a2, Colq, Copa, Coq10b, Coro2b, Cox7a1, Cpeb4, Creb5, Crebrf, Crem, Crip2,
Crispld1, Crispld2, Cryl1, Csf1, Csn1s1, Csnk1g1, Ctxn1, Cyb5b, Cyb5r3, Cygb, Cyp3a11, Cyp3a13, Cyp3a16, Cyp3a25, Cyp3a41a, Cyp3a41b, Cyp3a44, Cyp3a57, Cyp3a59, Cyria, Cystm1, Dand5, Dbn1, Dcaf11, Dcp1a,
Ddah2, Dele1, Dennd2a, Dexi, Dhrs7c, Dhx35, Dicer1, Dipk2b, Dkk1, Dkk2, Dlc1, Dmd, Dnah6, Dnaja1, Dnttip2, Doc2b, Dpp4, Dpp6, Dpp8, Dpt, Dpysl2, Dram1, Dsg1a, Dsg1b, Dsg1c,
Dtd1, Dthd1, Dyrk3, Ebf2, Ecscr, Egfl7, Eif4g3, Elane, Elfn1, Elk3, Elmo1, Elp1, Emcn, Emilin2, Eml6, Emp1, Emp3, Enam, Enpep, Eomes, Epb41l4b, Esam, Esrrb, Etfa, Faim2,
Fam110d, Fam167b, Fam174c, Fam43b, Fas, Fat4, Fbln1, Fbln2, Fbxl7, Fbxo25, Fcamr, Fes, Fgf18, Fgfr1, Fhod3, Fkbp10, Flt4, Fmod, Fndc4, Fosl1, Foxf1, Foxp2, Frmd4a, Frmpd3, Fstl3,
Fyn, Fzd2, G0s2, Gab1, Gabra4, Gabrg1, Gas1, Gas7, Gata6, Gcdh, Gdi2, Gfpt2, Gip, Gja4, Gjd4, Glipr2, Glis2, Glis3, Gna12, Gnai2, Gng8, Gngt1, Golm1, Golt1b, Gpbp1,
Gpr143, Gpr4, Gpx4, Gramd1c, Grap2, Grk5, Grk6, Gsk3b, Gsn, Gstk1, Guf1, Gypc, H2bc14, H3c15, H3c8, Has2, Hdhd2, Heg1, Hepacam, Herc4, Heyl, Hfe, Hic1, Hipk3, Hivep3,
Hlx, Hmga1, Hmga1b, Hmgn1, Hmmr, Hmx3, Hoxd4, Hspa1a, Hspa1b, Hspa9, Hspb1, Hspb6, Hspbap1, Htra3, Htra4, Icam1, Icam2, Id3, Ier5l, Ifitm1, Ifitm2, Ifitm3, Ifitm6, Ifitm7, Ifna1,
Ifna11, Ifna12, Ifna13, Ifna14, Ifna15, Ifna16, Ifna2, Ifna4, Ifna5, Ifna6, Ifna7, Ifna9, Ifnab, Ift172, Igf1, Igfbp4, Igfbp6, Igfbp7, Il17d, Ilf3, Inhba, Insc, Irx2, Isca1, Itgb3,
Jdp2, Kank3, Katnal2, Kcna1, Kcne4, Kcnj13, Kdm4c, Kif17, Kif5b, Kif6, Kif7, Kl, Klf14, Klf2, Krt23, Krt25, Krt80, L3mbtl4, Laptm4a, Larp1, Larp6, Lca5l, Ldah, Lgals1, Limk2,
Lmbrd2, Lmna, Lmo2, Lonrf1, Lrch4, Lrrc2, Lrrc23, Lrrc32, Lrrc4b, Lrrn4cl, Ltbp1, Magee1, Malt1, Map1s, Map3k8, Mapk7, Mapk8, Marcks, Mcm9, Mdga1, Med8, Medag, Meis3, Meox1, Metrnl,
Mettl17, Mfap2, Mfap3l, Mfap5, Mgrn1, Miga2, Mllt3, Mllt6, Mmp19, Mmp2, Mmrn2, Mpped2, Mpzl1, Mrpl51, Mrrf, Ms4a6b, Ms4a6c, Ms4a6d, Msh6, Msl1, Mybpc1, Mycbp2, Myh3, Myh9, Mysm1,
Nagpa, Nav1, Nbl1, Ncapd2, Ncapg2, Nenf, Nes, Neu1, Nfatc4, Nfkb2, Nfxl1, Ngf, Nkain4, Nkapd1, Nmb, Nmrk1, Nos3, Notch1, Nova1, Nova2, Npdc1, Npm2, Npr1, Nrg1, Nrl,
Nrn1, Nrp1, Nucb2, Nudt7, Nxn, Nxt1, Nxt2, Oaf, Olfml2b, Or10h28, Or13a1, Or13c3, Or2h1, Or2h1b, Or2h2b, Or2h2c, Or2j3, Or2l5, Or52a5, Or52a5b, Or52w1, Or9q2, Oscp1, Osr2, Otor,
Ovch2, Palm, Pank1, Parp2, Parvb, Patj, Pcdh15, Pcgf2, Pde4a, Pde4c, Pde4d, Pdgfa, Pdlim4, Pdzd2, Pea15a, Pepd, Pfdn4, Phlda2, Pias4, Picalm, Pik3c2a, Pik3c3, Pik3r3, Pip5k1b, Pip5k1c,
Pitpnm2, Piwil2, Plaa, Plaat3, Plac9, Plaur, Plekho2, Plpp3, Pmepa1, Pmp22, Pnma1, Pnpo, Pnrc1, Ppp1r18, Praf2, Prdm10, Prg4, Prkg1, Prmt2ip, Procr, Prpf4b, Prpf8, Prr29, Prrx2, Prss1,
Prss2, Prss3, Psmb1, Psme3, Psors1c2, Ptgir, Pth2, Ptpn13, Pxdc1, Pxdn, Rab3gap1, Rab3il1, Ramp3, Ranbp9, Rara, Rasip1, Recql, Reg3a, Reg3b, Reg3d, Reg3g, Rela, Rerg, Rex1bd, Rftn1,
Rhoj, Rictor, Rims1, Ripor1, Rnf112, Rnf122, Rnf133, Rnf150, Rps27a, Rps6kb1, Rsad2, Rtbdn, Rtl8a, Rtl8b, Rtl8c, Ryr1, S100a6, S1pr1, S1pr2, Samhd1, Scara5, Scimp, Scn1b, Scn4b, Scn8a,
Sdcbp, Sec14l1, Sec31a, Selenoo, Sema6b, Serpinh1, Serpini2, Sgms2, Sh2b3, Sh2d3c, Shcbp1, Sipa1, Sirpa, Sirpb1a, Sirpb1b, Sirpb1c, Six2, Ski, Slc17a1, Slc17a2, Slc18a1, Slc24a5, Slc25a19, Slc35d1, Slc35f4,
Slc38a1, Slc5a12, Slc7a7, Slc7a8, Slfn1, Slfn2, Slfn3, Slfn4, Smad6, Smtnl2, Snai1, Snd1, Sostdc1, Sox17, Sox18, Sox3, Sox7, Sphk1, Sptlc2, Sri, Ssbp4, Sstr2, Ssxa1, Ssxb1, Ssxb10,
Ssxb13, Ssxb2, Ssxb3, Ssxb5, Ssxb6, Ssxb8, Ssxb9, Stambp, Stat1, Stat2, Stil, Stim2, Stk35, Ston2, Stx11, Suclg2, Syde1, Syne1, Syt14, Szt2, Tal1, Tamalin, Tbc1d10a, Tbc1d14, Tbc1d20,
Tbc1d4, Tcf15, Tcp1, Tead2, Tecta, Tesk2, Tgm3, Thy1, Tie1, Timp1, Tle3, Tlnrd1, Tlr4, Tm4sf1, Tmem132a, Tmem161a, Tmem256, Tmem69, Tmem88, Tmem91, Tmprss15, Tmsb10, Tnfaip1, Tnfaip6, Tnfaip8l3,
Tnfrsf4, Tnip2, Tnnc1, Tnrc6c, Tox2, Tpd52, Tpst1, Traf3ip2, Trdmt1, Trim31, Trim47, Trip10, Trp53bp1, Try10, Try4, Try5, Tsga13, Ttc3, Tubgcp4, Twist2, Uap1, Ubr3, Uhmk1, Umod, Upf1,
Usp1, Usp9y, Uty, Vasn, Vcan, Vegfc, Vgll4, Vim, Vma22, Vps13a, Vps39, Vps54, Vps8, Vti1a, Vwa3a, Vwc2, Wdr25, Wdr35, Wnt11, Yif1b, Ywhaq, Zbtb47, Zfp280d, Zfp382, Zfp423,
Zfp467, Zfp644, Zfp655, Zfp78, Zhx2, Zic5, Zmynd11

Confidence E, positive mode of regulation (3):
- Dlk1 (delta like non-canonical Notch ligand 1)
- Hey1 (hairy/enhancer-of-split related with YRPW motif 1)
- Notch3 (notch 3)

Transcription factor: Msx1 (msh homeobox 1)
